Compound: PENTABROMOPHENOL
Species: Homo sapiens
Database: Probes & Drugs

Targets (9):
- HIF1A (hypoxia inducible factor 1 subunit alpha): biochemical pActivity 4.4
- HPGD (15-hydroxyprostaglandin dehydrogenase): biochemical pActivity 5.0
- RORC (RAR related orphan receptor C): biochemical pActivity 4.65
- HSD17B10 (hydroxysteroid 17-beta dehydrogenase 10): biochemical pActivity 4.75
- ALDH1A1 (aldehyde dehydrogenase 1 family member A1): biochemical pActivity 4.4
- MAPK1 (mitogen-activated protein kinase 1): biochemical pActivity 4.4
- ALOX15 (arachidonate 15-lipoxygenase): biochemical pActivity 4.5
- RECQL (RecQ like helicase): biochemical pActivity 4.4
- TGR: biochemical pActivity 5.45
